# hemolytic-uremic syndrome

Organism: Rattus norvegicus
Source: Alliance of Genome Resources disease annotations
Evidence codes: IEA electronic annotation; IEP expression pattern

A kidney disease that is characterized by hemolytic anemia, thrombocytopenia, and renal failure caused by platelet thrombi in the microcirculation of the kidney and other organs.

Associated genes (14):
- Cd46 (CD46 molecule): implicated via orthology, IEA based on CD46 (Hsa)
- Mbl2 (mannose binding lectin 2): implicated via orthology, IEA based on MBL2 (Hsa)
- Il1rn (interleukin 1 receptor antagonist): marker via orthology, IEA based on IL1RN (Hsa)
- Pla2g7 (phospholipase A2 group VII): implicated via orthology, IEA based on PLA2G7 (Hsa)
- Cd46l1 (CD46 molecule like 1): implicated via orthology, IEA based on CD46 (Hsa)
- Cd36 (CD36 molecule): implicated via orthology, IEA based on CD36 (Hsa)
- Cfh (complement factor H): implicated via orthology, IEA based on CFH (Hsa), Cfh (Mmu)
- Ccl2 (C-C motif chemokine ligand 2): marker, IEP PMID:10201001
- Il1rl1 (interleukin 1 receptor-like 1): marker via orthology, IEA based on IL1RL1 (Hsa)
- Hp (haptoglobin): marker via orthology, IEA based on HP (Hsa)
- C1galt1c1 (C1GALT1-specific chaperone 1): implicated via orthology, IEA based on C1GALT1C1 (Hsa)
- Plat (plasminogen activator, tissue type): marker via orthology, IEA based on PLAT (Hsa)
- F2 (coagulation factor II, thrombin): marker via orthology, IEA based on F2 (Hsa)
- Gp1ba (glycoprotein Ib platelet subunit alpha): implicated via orthology, IEA based on GP1BA (Hsa)

Further genes annotated to more specific terms (7):
Adamts13 C3 Cfb Cfhr1 Cfhr2l1 Cfi Thbd

Identifier: DOID:12554
Synonyms: Gasser's syndrome; Gasser syndrome; haemolytic-uraemic syndrome; typical hemolytic uremic syndrome
Parent terms: is a syndrome; is a uremia; is a hemolytic anemia; is a Thrombotic Microangiopathies
Child terms with annotated genes: atypical hemolytic-uremic syndrome (10)
